# PIM2 (Pim-2 proto-oncogene, serine/threonine kinase)

Organism: Homo sapiens
Source: KEA3, STRING library
Content: functional partners from STRING

Associated proteins (1314):
A1BG-AS1, A3GALT2, AANAT, ABCG2, ABL1, ABL2, ABTB1, ACACA, ACACB, ACSL3, ACSL4, ACTR2, ACVR1, ACVR1B, ACVR1C, ACVR2A, ACVR2B, ACVRL1, AHI1, AICDA, AIF1, AIF1L, AK2, AK3, AK4,
AK7, AK8, AK9, AKT1, AKT1S1, AKT2, AKT3, ALB, ALK, AMBRA1, AMHR2, AMN1, ANK1, ANK2, ANK3, ANKAR, ANKDD1A, ANKDD1B, ANKEF1, ANKFY1, ANKHD1, ANKK1, ANKLE1, ANKMY2, ANKRA2,
ANKRD1, ANKRD10, ANKRD16, ANKRD17, ANKRD18A, ANKRD18B, ANKRD2, ANKRD20A1, ANKRD20A2P, ANKRD20A3P, ANKRD20A4P, ANKRD22, ANKRD23, ANKRD24, ANKRD26, ANKRD27, ANKRD28, ANKRD29, ANKRD30A, ANKRD30B, ANKRD30BL, ANKRD35, ANKRD36, ANKRD36B, ANKRD36C,
ANKRD37, ANKRD39, ANKRD42, ANKRD44, ANKRD46, ANKRD49, ANKRD50, ANKRD52, ANKRD53, ANKRD54, ANKRD55, ANKRD6, ANKRD60, ANKRD61, ANKRD62, ANKRD63, ANKRD65, ANKRD66, ANKRD7, ANKRD9, ANKS1A, ANKS1B, ANKS3, ANKS4B, ANKS6,
ANXA5, API5, AQP7, ARAF, ARF1, ARF3, ARF4, ARF5, ARF6, ARHGAP10, ARHGAP26, ARHGAP42, ARL1, ARL10, ARL11, ARL13B, ARL14, ARL15, ARL16, ARL17A, ARL17B, ARL3, ARL4A, ARL4C, ARL4D,
ARL5A, ARL5B, ARL5C, ARL6, ARL8A, ARL8B, ARL9, ARRDC1, ARRDC2, ARRDC3, ARRDC4, ARRDC5, ASB1, ASB10, ASB11, ASB12, ASB13, ASB14, ASB15, ASB16, ASB18, ASB2, ASB3, ASB4, ASB5,
ASB6, ASB7, ASB8, ASB9, ASCC2, ASZ1, ATF3, ATG16L2, ATG4A, ATG4B, ATG4C, ATG4D, ATM, ATP10A, ATP10B, ATP10D, ATP11A, ATP11B, ATP11C, ATP2A1, ATP2A2, ATP2A3, ATP2C1, ATP2C2, ATP6V1A,
ATP8A1, ATP8A2, ATP8B1, ATP8B2, ATP8B3, ATP8B4, ATR, AURKA, AURKB, AURKC, AXL, BAD, BARD1, BATF, BCL10, BCL2A1, BCL2L1, BCL2L11, BCL2L15, BCL3, BCL6, BIRC2, BIRC3, BIRC5, BIRC6,
BLK, BLNK, BMPR1A, BMPR1B, BMPR2, BMX, BOLA2, BOLA2B, BOLL, BPHL, BRAF, BRD4, BRIX1, BRSK1, BRSK2, BTK, C11orf21, CAB39, CAB39L, CABP1, CABP2, CABP4, CABP5, CABP7, CALB1,
CALB2, CALM1, CALM2, CALM3, CALML3, CALML4, CALML5, CALML6, CALN1, CAMK1, CAMK1D, CAMK1G, CAMK2G, CAMK4, CAMKK1, CAMKK2, CARD11, CARD6, CASKIN1, CASKIN2, CASP2, CASP3, CASP7, CAT, CCDC144A,
CCDC85C, CCNA1, CCNA2, CCNB1, CCNB2, CCNB3, CCNC, CCND1, CCND2, CCND3, CCNE1, CCNE2, CCNF, CCNG1, CCNG2, CCNI, CCNI2, CCNJL, CCNO, CCNP, CCR7, CD19, CD1B, CD1C, CD1D,
CD1E, CD209, CD27, CD3D, CD3E, CD3G, CD40, CD40LG, CD69, CD74, CD79A, CD86, CD8B, CDC14A, CDC14B, CDC25A, CDC25B, CDC25C, CDC42, CDC42BPA, CDC42BPB, CDC42BPG, CDC7, CDIPT, CDK1,
CDK10, CDK12, CDK13, CDK14, CDK15, CDK16, CDK17, CDK18, CDK2, CDK20, CDK3, CDK4, CDK5, CDK6, CDK7, CDK9, CDKL1, CDKL2, CDKL4, CDKN1A, CDKN1B, CDKN2A, CDKN2B, CDKN2C, CDKN2D,
CDKN3, CEBPB, CEP97, CETN1, CETN2, CETN3, CFAP36, CFAP52, CFLAR, CHEK1, CHEK2, CHP1, CHP2, CHRAC1, CHUK, CIB1, CIB2, CIB3, CIB4, CIITA, CIRBP, CISH, CIT, CKS1B, CKS2,
CLEC4E, CLIC2, CLK4, CLXN, CNBD2, CNTRL, COPS7A, COPS7B, CORO1A, CORO1B, CORO1C, CORO2A, CORO2B, CORO6, CPLANE2, CRACDL, CREB1, CRNKL1, CSK, CSNK1A1L, CSNK1D, CSNK2A1, CSNK2A2, CSNK2A3, CTLA4,
CTTNBP2, CUTC, CWF19L1, CXCL8, CXCR4, CYCS, DAD1, DAPK2, DAPK3, DAZL, DCAF11, DCPS, DHX33, DICER1, DIRAS1, DIRAS2, DIRAS3, DMPK, DNAAF1, DNAAF11, DNAH12, DNAH2, DNAJA1, DNAJA2, DNAJA4,
DNAJC10, DNAJC27, DNAJC6, DNAL1, DRC3, DRC8, DROSHA, DSTYK, DUSP1, DUSP10, DUSP12, DUSP13B, DUSP14, DUSP15, DUSP16, DUSP18, DUSP19, DUSP2, DUSP21, DUSP22, DUSP23, DUSP26, DUSP28, DUSP29, DUSP3,
DUSP4, DUSP5, DUSP6, DUSP7, DUSP8, DUSP9, DYNLL1, DYRK1A, DYRK1B, DYRK3, EDF1, EEF2, EFCAB11, EFCAB13, EFCAB3, EFCAB6, EFCAB7, EFCAB9, EFL1, EIF2AK1, EIF2AK4, EIF4A1, EIF4A2, EIF4B, EIF4E,
EIF4EBP1, EIF4G1, EIF4H, EMC1, EPHA1, EPHA10, EPHA2, EPHA3, EPHA4, EPHA5, EPHA6, EPHA7, EPHA8, EPHB1, EPHB2, EPHB3, EPHB4, EPHB6, EPM2A, EPO, EPOR, ERAS, ERCC8, ERN1, ERN2,
ESPL1, ESPN, ESPNL, ESS2, EWSR1, EXOC6, EXOC6B, EXOC7, FADD, FANK1, FAS, FAU, FBXL12, FBXL13, FBXL14, FBXL15, FBXL16, FBXL17, FBXL19, FBXL22, FBXL3, FBXL4, FBXL6, FBXL7, FBXL9P,
FBXO39, FBXO42, FCMR, FEM1A, FEM1B, FEM1C, FER, FES, FGR, FKBP11, FLCN, FLT3, FOXA1, FOXA2, FOXA3, FOXD3, FOXD4, FOXD4L1, FOXD4L3, FOXD4L4, FOXD4L5, FOXD4L6, FOXH1, FOXN3, FOXO1,
FOXO3, FOXP1, FOXP3, FRK, FYN, GABPB1, GABPB2, GADD45B, GAK, GAPDH, GAPT, GAPVD1, GAS7, GATA1, GATA3, GBA1, GEM, GFI1, GPD1, GPD1L, GPI, GPN2, GPR143, GPR174, GRID2IP,
GRTP1, GSK3A, GSK3B, GUCA1A, GUCA1B, GUCA1C, GZMB, H3-7, H6PD, HACE1, HASPIN, HCK, HDAC1, HDAC10, HDAC11, HDAC2, HDAC3, HDAC4, HDAC5, HDAC6, HDAC7, HDAC8, HDAC9, HILPDA, HIP1,
HIP1R, HIPK2, HK2, HNRNPA0, HNRNPA1, HNRNPA1L2, HNRNPA2B1, HNRNPA3, HNRNPAB, HNRNPC, HNRNPCL1, HNRNPCL2, HNRNPD, HNRNPDL, HNRNPUL2, HPCA, HPCAL1, HPCAL4, HPN, HRAS, HSF1, HSF2, HSF4, HSFX1, HSFX2,
HSP90AA1, HSP90AB1, HSPA4, HUS1, HUS1B, HUWE1, ICAM3, IGF1R, IGLL5, IHH, IKBKB, IKBKE, IKBKG, IKZF1, IL10, IL1RN, IL2, IL2RA, IL2RG, IL3, IL31RA, IL4, IL6, IL7, ILK,
ILKAP, IMP4, IMPA2, INS, INSR, INSRR, INVS, IP6K2, IP6K3, IRAK1, IRAK2, IRAK3, IRAK4, IRF4, IRF8, ISG15, ITK, ITPKB, ITPKC, JAK1, JAK2, JAK3, JUN, KANK1, KANK2,
KANK3, KANK4, KANSL2, KCNIP1, KCNIP2, KCNIP3, KCNIP4, KDM2A, KDM2B, KDM7A, KIDINS220, KIT, KLB, KLF2, KLHDC1, KLHDC10, KLHDC2, KLHDC9, KLHL27, KRAS, KSR1, KSR2, LAMB2, LCK, LIMD1,
LIMK1, LIMK2, LMAN1L, LONRF2, LRGUK, LRRC23, LRRC43, LRRC46, LRRC49, LRRC56, LRRC61, LRRC9, LRRCC1, LRRIQ1, LRRIQ3, LRRK1, LRRK2, LSM2, LTK, LY86, LYN, MAGEC3, MALRD1, MAMDC4, MAP2K1,
MAP2K2, MAP2K3, MAP2K5, MAP2K6, MAP2K7, MAP3K1, MAP3K10, MAP3K11, MAP3K14, MAP3K19, MAP3K2, MAP3K20, MAP3K21, MAP3K3, MAP3K7, MAP3K8, MAP3K9, MAP4K1, MAPK1, MAPK10, MAPK11, MAPK12, MAPK13, MAPK14, MAPK15,
MAPK3, MAPK4, MAPK6, MAPK7, MAPK8, MAPK9, MAPKAPK2, MAPKAPK3, MAPKAPK5, MARK3, MAST1, MATK, MCL1, MCM2, MCM5, MCM9, MDM2, MED14, MED15, MED9, MERTK, MET, MFAP2, MGAT4C, MIB1,
MIB2, MID1IP1, MKNK2, MLKL, MLST8, MMP9, MMUT, MOS, MPHOSPH8, MRAS, MRPL44, MST1R, MTOR, MTPN, MUSK, MYB, MYBL1, MYC, MYCN, MYD88, MYL1, MYL10, MYL11, MYL12A, MYL12B,
MYL2, MYL3, MYL4, MYL5, MYL6, MYL6B, MYL7, MYL9, MYLK4, MYO1G, MYO3A, MYO3B, NAP1L1, NAP1L2, NAP1L3, NAP1L4, NAP1L5, NAP1L6P, NCALD, NCS1, NDFIP2, NEDD8, NEK2, NEK3, NEK6,
NEK7, NFATC1, NFKB1, NFKB2, NFKBIA, NFKBIB, NFKBID, NFKBIE, NFKBIZ, NFYC, NGDN, NKPD1, NME5, NME7, NME8, NME9, NOTCH1, NRARP, NRAS, NTRK1, NTRK2, NTRK3, NUDT12, NUMA1, NUP37,
NUP98, OASL, OCM, OCM2, OPHN1, OXSR1, P2RX7, PAAF1, PAK1, PAK2, PAK3, PAK4, PAK5, PASK, PAX5, PBK, PCSK9, PDE2A, PDE6B, PDIK1L, PDP1, PDP2, PDPK1, PDZRN3, PHF2,
PHF8, PHKG1, PHKG2, PHLPP2, PI3, PI4KA, PI4KB, PIDD1, PIK3C2A, PIK3C2B, PIK3C2G, PIK3C3, PIK3CA, PIK3CB, PIK3CD, PIK3CG, PIM1, PKDCC, PKM, PKMYT1, PKN1, PKN2, PKN3, PLRG1, PNCK,
PNPLA6, PNPLA7, POLH, POLI, PP2D1, PPEF1, PPEF2, PPIL2, PPIL3, PPM1A, PPM1B, PPM1D, PPM1E, PPM1F, PPM1G, PPM1K, PPM1L, PPM1N, PPP1CA, PPP1CB, PPP1CC, PPP1R12A, PPP1R12B, PPP1R12C, PPP1R16A,
PPP1R16B, PPP1R27, PPP1R7, PPP2CA, PPP2CB, PPP2R2A, PPP2R2B, PPP2R2C, PPP2R2D, PPP2R5A, PPP2R5B, PPP2R5C, PPP2R5D, PPP2R5E, PPP3CA, PPP3CB, PPP3CC, PPP3R1, PPP3R2, PPP4C, PPP5C, PPP5D1P, PPP6C, PPTC7, PRC1,
PRCC, PRDM1, PRDX2, PRKAB1, PRKAB2, PRKACA, PRKACB, PRKACG, PRKAG1, PRKAG2, PRKAG3, PRKAR1A, PRKAR1B, PRKAR2A, PRKAR2B, PRKCD, PRKCE, PRKCH, PRKCI, PRKCQ, PRKCZ, PRKDC, PRKG1, PRKG2, PRKN,
PRKX, PRPF19, PSKH1, PSKH2, PSMA7, PSMD10, PSTPIP2, PTEN, PTGR3, PTK6, PTK7, PTPDC1, PVALB, PYCARD, R3HCC1, RAB11A, RAB11B, RAB12, RAB14, RAB25, RAB27A, RAB27B, RAB2A, RAB2B, RAB39A,
RAB39B, RAB3IL1, RAB3IP, RAB42, RAB4A, RAB4B, RABEPK, RABGEF1, RABL2A, RABL2B, RAC1, RAC2, RAC3, RACK1, RAD1, RAD17, RAD23A, RAD23B, RAD9A, RAD9B, RAF1, RAG2, RAI14, RALA, RALB,
RALY, RALYL, RANBP10, RAP1A, RAP1B, RAP2A, RAP2B, RAP2C, RASD1, RASD2, RASL10A, RASL10B, RASL11A, RASL11B, RASL12, RBM3, RBM34, RCVRN, REL, RELA, RELB, REM1, REM2, RERG, RERGL,
RFXANK, RHBDL3, RHEB, RHEBL1, RHOA, RHOB, RHOBTB1, RHOBTB2, RHOBTB3, RHOC, RHOD, RHOF, RHOG, RHOH, RHOJ, RHOQ, RHOT1, RHOT2, RHOU, RHOV, RHOXF2, RICTOR, RIMS3, RIPK1, RIPK2,
RIPK3, RIPK4, RIT1, RIT2, RNASEL, RND1, RND2, RND3, RNF20, RNF40, ROCK1, ROCK2, ROR1, ROR2, ROS1, RPP40, RPS6, RPS6KB1, RPS6KB2, RPTOR, RRAD, RRAGB, RRAS, RRAS2, RRM2,
RRM2B, RUNX3, SBDS, SBK2, SCGN, SDC1, SELL, SEPHS1, SEPTIN12, SEPTIN3, SEPTIN9, SERPINA1, SFN, SGK1, SGK2, SGK3, SH3PXD2A, SH3PXD2B, SHANK1, SHANK2, SKP2, SLC25A16, SLC25A18, SLC2A10, SLC2A12,
SLC2A13, SLC2A6, SLC2A8, SLC8B1, SLF1, SLIRP, SMARCAD1, SMG1, SNCAIP, SNW1, SNX1, SNX2, SNX30, SNX4, SNX7, SNX8, SOCS1, SOCS2, SOCS3, SOD2, SOX11, SOX13, SOX15, SOX2, SOX3,
SOX4, SOX5, SOX6, SP8, SPATA21, SPN, SPO11, SRC, SRMS, SRPK1, SRPK2, SRPK3, SRSF10, SRSF12, SSBP2, SSH1, SSH2, SSH3, STAB1, STAB2, STAT3, STAT4, STAT5A, STAT5B, STAT6,
STK16, STK17A, STK17B, STK24, STK25, STK26, STK3, STK32A, STK32B, STK32C, STK33, STK35, STK38, STK38L, STK39, STK4, STRADA, STRADB, STXBP1, STXBP2, STXBP3, STYX, STYXL1, STYXL2, SURF6,
SWAP70, SYAP1, SYK, TAB1, TANC1, TANC2, TASL, TBC1D2, TBC1D2B, TBC1D30, TBK1, TCF7, TCL1A, TEC, TEN1-CDK3, TESC, TESK1, TESK2, TESMIN, TEX47, TFCP2L1, TGFBR1, TGFBR2, TIMM29, TLR1,
TLR2, TLR4, TLR6, TLR7, TLR9, TNF, TNFAIP8, TNFRSF13B, TNFRSF13C, TNFRSF17, TNFSF13B, TNKS, TNKS2, TNNC1, TNNC2, TNNI3K, TNS1, TNS2, TNS3, TNS4, TONSL, TOP2B, TP53, TPTE, TPTE2,
TRA2A, TRA2B, TRAF3, TRIB2, TRIM23, TRIM27, TRIM52, TRIP12, TRNAU1AP, TRPA1, TRRAP, TSC2, TSEN2, TSSK3, TTC28, TTLL6, TXK, TXN, TXNIP, TXNRD1, TYK2, TYRO3, UACA, UBB, UBBP4,
UBC, UBD, UBE2A, UBL4A, UBL4B, UBQLN1, UBQLN2, ULK1, ULK2, ULK3, ULK4, USH1G, USP32, USP6, UTF1, VAC14, VAV1, VEGFA, VPREB1, VSNL1, WDR13, WDR27, WDR31, WDR38, WDR45,
WDR45B, WDR49, WDR5, WDR59, WDR5B, WDR88, WDR90, WEE1, WEE2, WSB1, WSB2, WWP1, XAB2, XIAP, XRCC6, XRN1, YES1, YTHDF1, YTHDF2, YTHDF3, YWHAB, YWHAE, YWHAG, YWHAH, YWHAQ,
YWHAZ, ZAP70, ZBTB20, ZC3HAV1L, ZCRB1, ZFAND4, ZFP36, ZFP42, ZNF487, ZNF549, ZNF565, ZNF668, ZNF821, ZNF830
